Dictyocaulus viviparus: curated Gene Ontology annotations
Source: UniProt-GOA
Evidence codes: ISS sequence or structural similarity

ATP hydrolysis activity (molecular function, GO:0016887)
- Q24733 (Actin): enables, ISS
